Transcription factor: ZNF620 (zinc finger protein 620)
Species: Homo sapiens
Database: ChEA3 tissue library, prostate
Content: genes co-expressed with the factor in samples of this tissue

Co-expressed genes (300):
C3orf62, DUSP28, NPHP1, CCR4, RFTN2, CCDC150, PDZD7, OR7D2, ASB18, SLC4A5, TCF23, FNBP1P1, LGI1, NEK10, ZRANB3, IHO1, STMND1, AC083899.1, FLACC1, ZNF382, ABHD1, ABRAXAS1, CCL22, SLC36A2, CLNK,
RP11-820K3.3, SLC7A14, DRC8, PCDHB1, RD3, EIF3EP2, ZNF554, RP11-551L14.4, LRRC2, ATG10, KBTBD12, ZNF835, C2orf81, CDC20B, ZCWPW2, ACKR2, ARL5C, IBA57, ZNF660, AC016712.1, RPP14, ZNF169, SVOP, CLEC4M, FFAR4,
P2RX5-TAX1BP3, RP11-646I6.3, SAG, ACBD7, GRM6, PCBD2, ZNF850, MEFV, FAM78B, ZNF713, LDHBP1, SDCCAG8, PPP5D1P, REDIC1, WDR31, SLC36A3, RP11-111M22.2, DNM3, CYP20A1, RENBP, RP11-805L22.2, GABPB2, RP11-44D5.1, KLHL30, SLC30A8,
AC110926.4, ZFP82, GEMIN6, ZNF619, AL353662.1, CDHR4, LRRC34, ZNF99, TMEM169, SPC25, MYO15A, KIR3DX1, ANGEL2, SLC28A2, CNGB1, SCYL3, RP11-333E13.4, AP000705.8, ZNF788P, HUNK, NME6, FBXO36, CNDP1, FMO3, AC009967.3,
TYW5, CASP16P, IL10, ZNF669, C5AR2, PSPN, HNF4A, KIF6, USHBP1, DAND5, DCDC1, DYNC2LI1, ZNF273, ZKSCAN3, ZNF556, RNFT2, ZNF268, ERMN, ATP1A4, SCLT1, YWHAQP5, MOBP, FFAR2, GPR37L1, GPLD1,
MGAT4C, CA5A, LAX1, ZNF567, ZNF527, RP11-456P18.2, CIBAR1P2, CHRNA7, CACNG8, AC007040.11, CFAP221, CLEC4E, EMC3-AS1, ZNF225, RP11-74M13.4, RP11-402K9.1, ACOXL, RP11-286N22.8, CFAP97D1, TSPAN10, RP11-455G16.1, FOXL2NB, IL12RB1, ZNF284, CACNA1E,
DNAH14, NICN1, SLC19A3, ZNF70, ZNF675, ANKAR, CATSPERE, FCAR, KCNK2, ANKRD30B, CACNA1A, CD84, KCNJ14, RP11-562I5.1, ZSCAN5A, ZNF852, AC074019.2, USH2A, FASLG, PRDM7, ABHD18, FAAP24, EXOG, TMEM52B, RP11-34P1.1,
ZNF546, RP11-507M3.1, SLC11A1, SLC24A4, VSX1, LRRTM4, ZNF665, PPIL6, SPATA17, SLC16A10, TMC2, CHRNB4, COL6A6, RCOR3, DZANK1, TMEM192, ZNF557, RP11-382D8.5, NEMP2, DNAAF1, DNAJC24, NANOG, SLAMF1, RP11-586D19.1, RBM44,
TPRX1, DRC9, KLHL6, RP11-1016B18.1, AC073065.3, QTMAN, CARF, CFAP92, ZNF568, DCX, MRPS17P1, AXDND1, SCRG1, PLD5, TAF8, AC010980.2, HCAR1, HYKK, CYP1A2, GLB1L, SCN3B, CTCFL, CTB-134H23.3, SNTG2, MSANTD1,
NIBAN3, GRK4, PDC, HAUS3, TVP23A, ZBTB8B, METTL6, CFAP210, TRIM72, TRPM1, ZNF829, ZBTB8A, PTGES3L, RP11-484L7.1, ZNF674, ZNF124, FBLN7, FTOP1, ALG14, ZC3H12D, ZNF774, IFT54, BCAS4, NME7, OR1AB1P,
ZNF200, TRMT9B, SANBR, GPR137C, EFHB, RP11-266I3.1, LY9, FRRS1L, OR7E94P, RPS2P45, NPFFR1, DLEU1, TBXA2R, ZNF2, TMEM266, CATSPERG, RP11-444E17.6, AL645728.1, ZNF69, TRABD2A, ZNF141, CDKL3, NR5A2, ATP6V0A2, PGBD2,
ADAM5, ZNF716, CATSPERT, ZNF101, ANKRD45, RP11-346I3.2, TSNAX-DISC1, ESPNL, DNAH6, ZNF549, LRRC57, FGF5, CCR3, ARHGAP42P5, DSTYK, MAP10, LRRC74B, CABP1, HERC2P5, LRMDA, TMEM116, PABIR3, AC073657.1, FAM161A, CCDC148
